Organism: Homo sapiens
Source: miEAA, GO Annotations indirect mature

microRNAs (902):
hsa-let-7a-3p, hsa-let-7a-5p, hsa-let-7b-3p, hsa-let-7b-5p, hsa-let-7e-5p, hsa-let-7f-1-3p, hsa-let-7f-2-3p, hsa-let-7f-5p, hsa-let-7i-5p, hsa-miR-1-3p, hsa-miR-100-5p, hsa-miR-101-3p, hsa-miR-103a-3p, hsa-miR-105-5p, hsa-miR-106a-5p, hsa-miR-106b-5p, hsa-miR-10a-5p, hsa-miR-10b-3p, hsa-miR-10b-5p, hsa-miR-1180-5p, hsa-miR-1184, hsa-miR-1185-1-3p, hsa-miR-1185-2-3p, hsa-miR-1185-5p, hsa-miR-1200,
hsa-miR-1207-3p, hsa-miR-1207-5p, hsa-miR-122-5p, hsa-miR-1224-3p, hsa-miR-1224-5p, hsa-miR-1225-3p, hsa-miR-1226-3p, hsa-miR-1227-3p, hsa-miR-1228-5p, hsa-miR-1229-3p, hsa-miR-122b-5p, hsa-miR-1233-3p, hsa-miR-1233-5p, hsa-miR-1237-5p, hsa-miR-124-3p, hsa-miR-1244, hsa-miR-1245b-3p, hsa-miR-1247-3p, hsa-miR-1249-5p, hsa-miR-1250-3p, hsa-miR-1252-3p, hsa-miR-1252-5p, hsa-miR-1253, hsa-miR-1255a, hsa-miR-1255b-5p,
hsa-miR-1256, hsa-miR-125a-3p, hsa-miR-125a-5p, hsa-miR-125b-5p, hsa-miR-126-5p, hsa-miR-1266-3p, hsa-miR-1266-5p, hsa-miR-127-5p, hsa-miR-1270, hsa-miR-1273h-5p, hsa-miR-1275, hsa-miR-1277-5p, hsa-miR-1278, hsa-miR-1279, hsa-miR-128-1-5p, hsa-miR-128-2-5p, hsa-miR-1281, hsa-miR-1283, hsa-miR-1285-3p, hsa-miR-1286, hsa-miR-1288-5p, hsa-miR-129-5p, hsa-miR-1294, hsa-miR-1296-5p, hsa-miR-1297,
hsa-miR-1301-3p, hsa-miR-1304-3p, hsa-miR-1305, hsa-miR-130a-3p, hsa-miR-130a-5p, hsa-miR-130b-3p, hsa-miR-1321, hsa-miR-1322, hsa-miR-1324, hsa-miR-133a-3p, hsa-miR-1343-3p, hsa-miR-137-3p, hsa-miR-139-3p, hsa-miR-142-3p, hsa-miR-143-3p, hsa-miR-144-3p, hsa-miR-145-5p, hsa-miR-1468-3p, hsa-miR-146a-3p, hsa-miR-1470, hsa-miR-148a-5p, hsa-miR-149-3p, hsa-miR-149-5p, hsa-miR-150-3p, hsa-miR-150-5p,
hsa-miR-152-5p, hsa-miR-153-3p, hsa-miR-153-5p, hsa-miR-1587, hsa-miR-15b-3p, hsa-miR-16-5p, hsa-miR-17-5p, hsa-miR-182-3p, hsa-miR-1827, hsa-miR-185-3p, hsa-miR-185-5p, hsa-miR-186-3p, hsa-miR-186-5p, hsa-miR-188-3p, hsa-miR-18b-5p, hsa-miR-1908-5p, hsa-miR-1909-3p, hsa-miR-190a-3p, hsa-miR-1910-5p, hsa-miR-1914-3p, hsa-miR-1915-3p, hsa-miR-192-3p, hsa-miR-192-5p, hsa-miR-193b-3p, hsa-miR-193b-5p,
hsa-miR-194-3p, hsa-miR-196a-3p, hsa-miR-1972, hsa-miR-1976, hsa-miR-198, hsa-miR-199a-3p, hsa-miR-199b-3p, hsa-miR-19b-3p, hsa-miR-200c-5p, hsa-miR-202-3p, hsa-miR-203a-3p, hsa-miR-203a-5p, hsa-miR-203b-3p, hsa-miR-204-5p, hsa-miR-205-3p, hsa-miR-205-5p, hsa-miR-2052, hsa-miR-2053, hsa-miR-208a-3p, hsa-miR-208b-3p, hsa-miR-20a-3p, hsa-miR-20a-5p, hsa-miR-20b-5p, hsa-miR-21-5p, hsa-miR-210-3p,
hsa-miR-211-3p, hsa-miR-211-5p, hsa-miR-2113, hsa-miR-2117, hsa-miR-214-3p, hsa-miR-215-5p, hsa-miR-216a-5p, hsa-miR-216b-3p, hsa-miR-216b-5p, hsa-miR-218-2-3p, hsa-miR-218-5p, hsa-miR-219a-1-3p, hsa-miR-219a-5p, hsa-miR-22-3p, hsa-miR-221-3p, hsa-miR-222-3p, hsa-miR-223-3p, hsa-miR-224-3p, hsa-miR-2277-5p, hsa-miR-2278, hsa-miR-2392, hsa-miR-23a-3p, hsa-miR-23b-3p, hsa-miR-23c, hsa-miR-24-3p,
hsa-miR-2467-3p, hsa-miR-25-3p, hsa-miR-25-5p, hsa-miR-2682-3p, hsa-miR-2682-5p, hsa-miR-26a-5p, hsa-miR-26b-5p, hsa-miR-296-3p, hsa-miR-299-5p, hsa-miR-29a-3p, hsa-miR-29a-5p, hsa-miR-29b-1-5p, hsa-miR-29b-3p, hsa-miR-29c-3p, hsa-miR-300, hsa-miR-301a-3p, hsa-miR-301a-5p, hsa-miR-301b-3p, hsa-miR-301b-5p, hsa-miR-302a-5p, hsa-miR-302c-5p, hsa-miR-3064-5p, hsa-miR-30a-3p, hsa-miR-30a-5p, hsa-miR-30b-3p,
hsa-miR-30b-5p, hsa-miR-30c-1-3p, hsa-miR-30c-2-3p, hsa-miR-30c-5p, hsa-miR-30d-5p, hsa-miR-30e-3p, hsa-miR-30e-5p, hsa-miR-31-5p, hsa-miR-3116, hsa-miR-3117-5p, hsa-miR-3120-5p, hsa-miR-3122, hsa-miR-3125, hsa-miR-3129-3p, hsa-miR-3129-5p, hsa-miR-3133, hsa-miR-3141, hsa-miR-3143, hsa-miR-3145-3p, hsa-miR-3145-5p, hsa-miR-3148, hsa-miR-3150b-3p, hsa-miR-3151-3p, hsa-miR-3152-5p, hsa-miR-3153,
hsa-miR-3156-3p, hsa-miR-3159, hsa-miR-3163, hsa-miR-3167, hsa-miR-3170, hsa-miR-3173-3p, hsa-miR-3174, hsa-miR-3175, hsa-miR-3179, hsa-miR-3184-3p, hsa-miR-3184-5p, hsa-miR-3187-5p, hsa-miR-3190-5p, hsa-miR-3195, hsa-miR-32-3p, hsa-miR-32-5p, hsa-miR-320a-3p, hsa-miR-323a-3p, hsa-miR-323a-5p, hsa-miR-324-3p, hsa-miR-326, hsa-miR-328-3p, hsa-miR-329-5p, hsa-miR-330-3p, hsa-miR-330-5p,
hsa-miR-335-3p, hsa-miR-335-5p, hsa-miR-339-5p, hsa-miR-33a-3p, hsa-miR-33a-5p, hsa-miR-33b-5p, hsa-miR-340-5p, hsa-miR-342-3p, hsa-miR-342-5p, hsa-miR-345-3p, hsa-miR-34a-5p, hsa-miR-34b-3p, hsa-miR-34b-5p, hsa-miR-3605-5p, hsa-miR-3606-3p, hsa-miR-3606-5p, hsa-miR-3609, hsa-miR-361-5p, hsa-miR-3613-3p, hsa-miR-3614-5p, hsa-miR-3615, hsa-miR-3617-5p, hsa-miR-3619-3p, hsa-miR-3619-5p, hsa-miR-362-5p,
hsa-miR-3620-3p, hsa-miR-3620-5p, hsa-miR-363-3p, hsa-miR-363-5p, hsa-miR-3646, hsa-miR-3651, hsa-miR-3655, hsa-miR-3658, hsa-miR-365a-3p, hsa-miR-365b-3p, hsa-miR-3662, hsa-miR-3664-3p, hsa-miR-3665, hsa-miR-3666, hsa-miR-3667-3p, hsa-miR-367-3p, hsa-miR-3671, hsa-miR-3674, hsa-miR-3677-5p, hsa-miR-3679-5p, hsa-miR-3681-5p, hsa-miR-3688-3p, hsa-miR-3688-5p, hsa-miR-3689a-3p, hsa-miR-3689b-3p,
hsa-miR-3689c, hsa-miR-3689d, hsa-miR-3692-3p, hsa-miR-371a-5p, hsa-miR-371b-5p, hsa-miR-372-5p, hsa-miR-373-3p, hsa-miR-373-5p, hsa-miR-374a-3p, hsa-miR-374a-5p, hsa-miR-374b-5p, hsa-miR-376a-3p, hsa-miR-376c-3p, hsa-miR-377-5p, hsa-miR-378a-3p, hsa-miR-381-3p, hsa-miR-3908, hsa-miR-3911, hsa-miR-3912-5p, hsa-miR-3913-5p, hsa-miR-3915, hsa-miR-3916, hsa-miR-3921, hsa-miR-3925-5p, hsa-miR-3926,
hsa-miR-3929, hsa-miR-3934-5p, hsa-miR-3940-5p, hsa-miR-3942-3p, hsa-miR-3977, hsa-miR-3978, hsa-miR-409-3p, hsa-miR-410-3p, hsa-miR-412-3p, hsa-miR-423-3p, hsa-miR-423-5p, hsa-miR-425-5p, hsa-miR-4251, hsa-miR-4252, hsa-miR-4257, hsa-miR-4264, hsa-miR-4266, hsa-miR-4267, hsa-miR-4269, hsa-miR-4270, hsa-miR-4271, hsa-miR-4272, hsa-miR-4273, hsa-miR-4276, hsa-miR-4279,
hsa-miR-4282, hsa-miR-4283, hsa-miR-4284, hsa-miR-4285, hsa-miR-4286, hsa-miR-4289, hsa-miR-4295, hsa-miR-4301, hsa-miR-4302, hsa-miR-4306, hsa-miR-4307, hsa-miR-4311, hsa-miR-4315, hsa-miR-4316, hsa-miR-4319, hsa-miR-432-3p, hsa-miR-432-5p, hsa-miR-4323, hsa-miR-4324, hsa-miR-4328, hsa-miR-4329, hsa-miR-433-3p, hsa-miR-4330, hsa-miR-4418, hsa-miR-4423-5p,
hsa-miR-4428, hsa-miR-4433a-3p, hsa-miR-4433b-3p, hsa-miR-4435, hsa-miR-4436a, hsa-miR-4436b-3p, hsa-miR-4441, hsa-miR-4443, hsa-miR-4445-5p, hsa-miR-4446-5p, hsa-miR-4447, hsa-miR-4455, hsa-miR-4460, hsa-miR-4464, hsa-miR-4465, hsa-miR-4468, hsa-miR-4469, hsa-miR-4470, hsa-miR-4472, hsa-miR-4473, hsa-miR-4476, hsa-miR-4479, hsa-miR-4482-3p, hsa-miR-4484, hsa-miR-4486,
hsa-miR-4488, hsa-miR-4492, hsa-miR-4495, hsa-miR-4498, hsa-miR-449c-5p, hsa-miR-4501, hsa-miR-4504, hsa-miR-4507, hsa-miR-450a-1-3p, hsa-miR-450b-5p, hsa-miR-4514, hsa-miR-4518, hsa-miR-4519, hsa-miR-451b, hsa-miR-4524a-3p, hsa-miR-4525, hsa-miR-4531, hsa-miR-4533, hsa-miR-4534, hsa-miR-4537, hsa-miR-454-3p, hsa-miR-4540, hsa-miR-455-3p, hsa-miR-4632-5p, hsa-miR-4635,
hsa-miR-4641, hsa-miR-4642, hsa-miR-4644, hsa-miR-4645-5p, hsa-miR-4649-5p, hsa-miR-4650-5p, hsa-miR-4651, hsa-miR-4653-3p, hsa-miR-4653-5p, hsa-miR-4656, hsa-miR-4660, hsa-miR-4664-5p, hsa-miR-4665-5p, hsa-miR-4666a-3p, hsa-miR-4667-3p, hsa-miR-4667-5p, hsa-miR-4668-3p, hsa-miR-4668-5p, hsa-miR-4670-3p, hsa-miR-4671-3p, hsa-miR-4673, hsa-miR-4675, hsa-miR-4677-5p, hsa-miR-4680-5p, hsa-miR-4683,
hsa-miR-4685-5p, hsa-miR-4688, hsa-miR-4689, hsa-miR-4691-3p, hsa-miR-4692, hsa-miR-4693-3p, hsa-miR-4694-3p, hsa-miR-4695-3p, hsa-miR-4697-3p, hsa-miR-4697-5p, hsa-miR-4699-3p, hsa-miR-4700-5p, hsa-miR-4706, hsa-miR-4709-5p, hsa-miR-4711-3p, hsa-miR-4713-3p, hsa-miR-4722-3p, hsa-miR-4723-5p, hsa-miR-4724-5p, hsa-miR-4725-3p, hsa-miR-4725-5p, hsa-miR-4727-3p, hsa-miR-4728-5p, hsa-miR-4729, hsa-miR-4732-3p,
hsa-miR-4736, hsa-miR-4738-3p, hsa-miR-4739, hsa-miR-4741, hsa-miR-4742-3p, hsa-miR-4742-5p, hsa-miR-4746-3p, hsa-miR-4747-5p, hsa-miR-4748, hsa-miR-4749-5p, hsa-miR-4755-5p, hsa-miR-4756-5p, hsa-miR-4758-3p, hsa-miR-4763-3p, hsa-miR-4766-5p, hsa-miR-4768-3p, hsa-miR-4772-3p, hsa-miR-4775, hsa-miR-4776-3p, hsa-miR-4776-5p, hsa-miR-4779, hsa-miR-4780, hsa-miR-4782-3p, hsa-miR-4784, hsa-miR-4786-3p,
hsa-miR-4786-5p, hsa-miR-4789-5p, hsa-miR-4790-5p, hsa-miR-4793-3p, hsa-miR-4794, hsa-miR-4795-3p, hsa-miR-4796-3p, hsa-miR-4796-5p, hsa-miR-4797-3p, hsa-miR-4797-5p, hsa-miR-4800-5p, hsa-miR-483-3p, hsa-miR-484, hsa-miR-486-3p, hsa-miR-495-3p, hsa-miR-496, hsa-miR-498-5p, hsa-miR-499a-5p, hsa-miR-5000-3p, hsa-miR-5001-5p, hsa-miR-5002-3p, hsa-miR-5002-5p, hsa-miR-5006-3p, hsa-miR-5008-5p, hsa-miR-500a-3p,
hsa-miR-500b-3p, hsa-miR-500b-5p, hsa-miR-501-5p, hsa-miR-5010-3p, hsa-miR-5010-5p, hsa-miR-5011-3p, hsa-miR-5011-5p, hsa-miR-503-5p, hsa-miR-504-5p, hsa-miR-5047, hsa-miR-505-5p, hsa-miR-508-3p, hsa-miR-508-5p, hsa-miR-5087, hsa-miR-509-3-5p, hsa-miR-509-5p, hsa-miR-5091, hsa-miR-5094, hsa-miR-510-5p, hsa-miR-5100, hsa-miR-511-5p, hsa-miR-513a-3p, hsa-miR-513c-3p, hsa-miR-514a-3p, hsa-miR-514b-3p,
hsa-miR-516a-3p, hsa-miR-516a-5p, hsa-miR-516b-3p, hsa-miR-5186, hsa-miR-5189-5p, hsa-miR-518a-5p, hsa-miR-5190, hsa-miR-5192, hsa-miR-5194, hsa-miR-5196-5p, hsa-miR-5197-3p, hsa-miR-519d-3p, hsa-miR-520e-3p, hsa-miR-522-3p, hsa-miR-526b-3p, hsa-miR-526b-5p, hsa-miR-527, hsa-miR-541-3p, hsa-miR-542-3p, hsa-miR-543, hsa-miR-544b, hsa-miR-548a-5p, hsa-miR-548aa, hsa-miR-548ab, hsa-miR-548ac,
hsa-miR-548ad-5p, hsa-miR-548ae-3p, hsa-miR-548ae-5p, hsa-miR-548ah-3p, hsa-miR-548ah-5p, hsa-miR-548aj-3p, hsa-miR-548aj-5p, hsa-miR-548ak, hsa-miR-548am-3p, hsa-miR-548am-5p, hsa-miR-548ap-3p, hsa-miR-548ap-5p, hsa-miR-548aq-3p, hsa-miR-548aq-5p, hsa-miR-548ar-5p, hsa-miR-548as-5p, hsa-miR-548at-5p, hsa-miR-548au-5p, hsa-miR-548av-5p, hsa-miR-548aw, hsa-miR-548ay-5p, hsa-miR-548az-5p, hsa-miR-548b-3p, hsa-miR-548b-5p, hsa-miR-548bb-3p,
hsa-miR-548bb-5p, hsa-miR-548c-3p, hsa-miR-548c-5p, hsa-miR-548d-3p, hsa-miR-548d-5p, hsa-miR-548f-5p, hsa-miR-548g-5p, hsa-miR-548h-3p, hsa-miR-548h-5p, hsa-miR-548i, hsa-miR-548j-3p, hsa-miR-548j-5p, hsa-miR-548k, hsa-miR-548l, hsa-miR-548n, hsa-miR-548o-5p, hsa-miR-548s, hsa-miR-548t-3p, hsa-miR-548t-5p, hsa-miR-548w, hsa-miR-548x-3p, hsa-miR-548x-5p, hsa-miR-548y, hsa-miR-548z, hsa-miR-550a-3p,
hsa-miR-552-5p, hsa-miR-556-5p, hsa-miR-5571-3p, hsa-miR-5571-5p, hsa-miR-5580-3p, hsa-miR-5581-3p, hsa-miR-5583-5p, hsa-miR-5586-3p, hsa-miR-559, hsa-miR-561-3p, hsa-miR-562, hsa-miR-5680, hsa-miR-5681a, hsa-miR-5682, hsa-miR-5688, hsa-miR-569, hsa-miR-5693, hsa-miR-5696, hsa-miR-5697, hsa-miR-5698, hsa-miR-5699-5p, hsa-miR-5700, hsa-miR-571, hsa-miR-5739, hsa-miR-578,
hsa-miR-579-3p, hsa-miR-580-5p, hsa-miR-582-5p, hsa-miR-583, hsa-miR-589-5p, hsa-miR-590-3p, hsa-miR-597-3p, hsa-miR-605-5p, hsa-miR-607, hsa-miR-6074, hsa-miR-6077, hsa-miR-608, hsa-miR-6081, hsa-miR-6083, hsa-miR-6085, hsa-miR-6086, hsa-miR-6089, hsa-miR-6090, hsa-miR-610, hsa-miR-612, hsa-miR-6124, hsa-miR-6126, hsa-miR-6134, hsa-miR-615-3p, hsa-miR-616-5p,
hsa-miR-6165, hsa-miR-620, hsa-miR-623, hsa-miR-625-5p, hsa-miR-627-3p, hsa-miR-629-5p, hsa-miR-637, hsa-miR-641, hsa-miR-6499-3p, hsa-miR-6500-3p, hsa-miR-6502-3p, hsa-miR-6504-3p, hsa-miR-6504-5p, hsa-miR-6505-5p, hsa-miR-6508-5p, hsa-miR-6509-5p, hsa-miR-651-3p, hsa-miR-6512-3p, hsa-miR-6513-5p, hsa-miR-6514-5p, hsa-miR-6515-5p, hsa-miR-6516-5p, hsa-miR-653-5p, hsa-miR-654-5p, hsa-miR-656-3p,
hsa-miR-656-5p, hsa-miR-658, hsa-miR-661, hsa-miR-663a, hsa-miR-664a-5p, hsa-miR-664b-3p, hsa-miR-665, hsa-miR-670-5p, hsa-miR-6715a-3p, hsa-miR-6715b-3p, hsa-miR-6715b-5p, hsa-miR-6716-3p, hsa-miR-6720-5p, hsa-miR-6721-5p, hsa-miR-6722-3p, hsa-miR-6727-3p, hsa-miR-6728-3p, hsa-miR-6729-5p, hsa-miR-6730-5p, hsa-miR-6731-5p, hsa-miR-6732-5p, hsa-miR-6733-5p, hsa-miR-6734-3p, hsa-miR-6734-5p, hsa-miR-6735-5p,
hsa-miR-6736-3p, hsa-miR-6737-5p, hsa-miR-6738-5p, hsa-miR-6739-3p, hsa-miR-6739-5p, hsa-miR-6740-3p, hsa-miR-6740-5p, hsa-miR-6742-3p, hsa-miR-6742-5p, hsa-miR-6743-5p, hsa-miR-6745, hsa-miR-6747-3p, hsa-miR-6747-5p, hsa-miR-6752-3p, hsa-miR-6752-5p, hsa-miR-6754-5p, hsa-miR-6756-5p, hsa-miR-6758-3p, hsa-miR-6758-5p, hsa-miR-676-5p, hsa-miR-6764-5p, hsa-miR-6766-3p, hsa-miR-6766-5p, hsa-miR-6768-5p, hsa-miR-6770-5p,
hsa-miR-6771-3p, hsa-miR-6777-5p, hsa-miR-6778-3p, hsa-miR-6778-5p, hsa-miR-6779-5p, hsa-miR-6780a-5p, hsa-miR-6780b-3p, hsa-miR-6780b-5p, hsa-miR-6781-3p, hsa-miR-6782-5p, hsa-miR-6783-3p, hsa-miR-6783-5p, hsa-miR-6784-3p, hsa-miR-6785-5p, hsa-miR-6787-3p, hsa-miR-6787-5p, hsa-miR-6788-5p, hsa-miR-6793-3p, hsa-miR-6795-5p, hsa-miR-6797-5p, hsa-miR-6799-5p, hsa-miR-6804-5p, hsa-miR-6806-5p, hsa-miR-6808-3p, hsa-miR-6808-5p,
hsa-miR-6812-3p, hsa-miR-6812-5p, hsa-miR-6813-5p, hsa-miR-6814-5p, hsa-miR-6815-5p, hsa-miR-6817-3p, hsa-miR-6818-3p, hsa-miR-6819-5p, hsa-miR-6823-5p, hsa-miR-6825-5p, hsa-miR-6826-5p, hsa-miR-6829-5p, hsa-miR-6832-3p, hsa-miR-6836-3p, hsa-miR-6837-5p, hsa-miR-6838-3p, hsa-miR-6839-3p, hsa-miR-6840-3p, hsa-miR-6842-5p, hsa-miR-6846-5p, hsa-miR-6847-5p, hsa-miR-6848-5p, hsa-miR-6849-3p, hsa-miR-6849-5p, hsa-miR-6851-5p,
hsa-miR-6852-5p, hsa-miR-6854-5p, hsa-miR-6855-5p, hsa-miR-6856-5p, hsa-miR-6858-5p, hsa-miR-6859-5p, hsa-miR-6860, hsa-miR-6863, hsa-miR-6864-5p, hsa-miR-6865-3p, hsa-miR-6865-5p, hsa-miR-6868-3p, hsa-miR-6869-5p, hsa-miR-6870-5p, hsa-miR-6871-3p, hsa-miR-6872-3p, hsa-miR-6873-3p, hsa-miR-6876-5p, hsa-miR-6878-5p, hsa-miR-6879-3p, hsa-miR-6879-5p, hsa-miR-6880-5p, hsa-miR-6883-5p, hsa-miR-6886-5p, hsa-miR-6887-5p,
hsa-miR-6888-3p, hsa-miR-6888-5p, hsa-miR-6889-5p, hsa-miR-6890-3p, hsa-miR-6891-5p, hsa-miR-6893-5p, hsa-miR-6894-5p, hsa-miR-7-1-3p, hsa-miR-7-2-3p, hsa-miR-7106-5p, hsa-miR-7110-3p, hsa-miR-7110-5p, hsa-miR-7111-5p, hsa-miR-7113-3p, hsa-miR-7114-3p, hsa-miR-7114-5p, hsa-miR-7154-3p, hsa-miR-7155-3p, hsa-miR-7155-5p, hsa-miR-7156-3p, hsa-miR-7156-5p, hsa-miR-7158-3p, hsa-miR-7159-3p, hsa-miR-7162-5p, hsa-miR-744-5p,
hsa-miR-758-3p, hsa-miR-761, hsa-miR-762, hsa-miR-764, hsa-miR-765, hsa-miR-766-3p, hsa-miR-766-5p, hsa-miR-767-5p, hsa-miR-769-5p, hsa-miR-7703, hsa-miR-7843-3p, hsa-miR-7843-5p, hsa-miR-7846-3p, hsa-miR-7847-3p, hsa-miR-7849-3p, hsa-miR-7850-5p, hsa-miR-7853-5p, hsa-miR-7854-3p, hsa-miR-7973, hsa-miR-7977, hsa-miR-8054, hsa-miR-8055, hsa-miR-8064, hsa-miR-8067, hsa-miR-8068,
hsa-miR-8070, hsa-miR-8085, hsa-miR-8089, hsa-miR-8485, hsa-miR-874-5p, hsa-miR-875-3p, hsa-miR-876-3p, hsa-miR-876-5p, hsa-miR-877-3p, hsa-miR-885-3p, hsa-miR-885-5p, hsa-miR-887-5p, hsa-miR-888-5p, hsa-miR-891a-3p, hsa-miR-9-5p, hsa-miR-92a-2-5p, hsa-miR-92a-3p, hsa-miR-92b-3p, hsa-miR-93-5p, hsa-miR-935, hsa-miR-939-3p, hsa-miR-940, hsa-miR-944, hsa-miR-95-5p, hsa-miR-9500,
hsa-miR-98-3p, hsa-miR-98-5p

microRNA set: protein localization to nucleus (GO:0034504)
